Organism: Homo sapiens
Source: KEA3, STRING library
Content: functional partners from STRING

Associated proteins (890):
A1BG-AS1, AADAT, AARS2, AASDH, AASS, ABCD1, ABCD2, ABCF1, ABCF2, ABCF3, ABHD10, ABL1, ACAA2, ACACA, ACACB, ACAD10, ACAD11, ACAD9, ACADM, ACADSB, ACADVL, ACAT1, ACCS, ACCSL, ACLY,
ACO1, ACO2, ACOT1, ACOT2, ACP1, ACSL3, ACSL4, ACSS1, ACSS2, ACTB, ADCK1, ADCK2, ADCK5, ADK, ADSL, AFG3L2, AFP, AGL, AGXT, AK3, AK4, AKT1, AKT2, AKT3, ALAD,
ALAS1, ALB, ALDH18A1, ALDH1A1, ALDH1B1, ALDH2, ALDH4A1, ALDOA, ALDOB, ALDOC, ALG5, AMIGO2, ANGEL2, ANGPT2, ANGPTL4, APBB3, AQP3, ARFGEF1, ARG1, ARHGAP11A, ARNT, ASPG, ATF3, ATG4A, ATIC,
ATP5F1B, ATP5F1C, ATP5F1D, ATP5PD, ATP5PF, ATP7A, ATP7B, ATR, AUH, AURKAIP1, BAD, BCAT1, BCAT2, BCKDHA, BCKDHB, BCL2L1, BDH2, BECN1, BICC1, BIVM-ERCC5, BNIP3, BNIP3L, BOLA2, BOLA2B, BRMS1L,
BSG, BTD, BUB1, BUB1B-PAK6, CA12, CA9, CALR, CALR3, CASP3, CASR, CAT, CBFA2T3, CBLB, CCBE1, CCNA2, CCND1, CD36, CD44, CDC25A, CDC25B, CDC25C, CDH1, CDK1, CDK14, CDK15,
CDK16, CDK17, CDK18, CDK2, CDK3, CDK4, CDK6, CDYL, CDYL2, CHDH, CHEK1, CKB, CKM, CKMT1A, CKMT1B, CKMT2, CLIC1, CLPB, CLPP, CLPX, COASY, COPA, COQ5, COQ8A, COQ8B,
COX10, COX14, COX4I1, COX4I2, COX5B, COX6B1, COXFA4, COXFA4L2, CPOX, CPT1A, CPT1B, CPT1C, CPT2, CPXM1, CRBN, CRY1, CRY2, CS, CSK, CTNNB1, CTU1, CUL2, CXCL12, CXCR4, CYB5R4,
CYCS, DAPK3, DAPP1, DARS2, DDAH1, DDIT4, DDX54, DDX60, DDX60L, DECR1, DGAT2, DICER1, DLAT, DLD, DLST, DMC1, DNAJC10, DNM1L, DPM1, DYRK1A, DYRK1B, DYRK2, DYRK3, DYRK4, E2F7,
ECHDC1, ECHDC2, ECHS1, ECI1, ECI2, EGF, EGFR, EGLN1, EGLN2, EGLN3, EHHADH, EIF4E, EIF4EBP1, EIF5A, EIF5A2, EIF5AL1, EIF5B, ENO1, ENO2, EP300, EPAS1, EPHB6, EPHX2, EPO, EPRS1,
ERAL1, ERBB2, ERCC5, ERO1A, ERRFI1, EXO1, EXOSC10, FABP4, FAM120C, FAM162A, FAM43A, FASN, FBP1, FBP2, FDFT1, FGFR1, FH, FHIP2A, FIS1, FKBP1A, FLAD1, FOXD4, FOXG1, FOXO1, FOXO3,
FOXP3, FXN, G3BP1, G6PC1, G6PD, GABPB1, GALE, GAPDH, GAPDHS, GARS1, GART, GATD3, GBE1, GCK, GFM1, GGCT, GIN1, GK, GLS, GLS2, GLUD1, GLUL, GMPS, GNE, GOT1,
GOT2, GPAT2, GPD1, GPD1L, GPHN, GPI, GPT, GPT2, GSK3A, GSK3B, GTF2B, GTPBP3, GUF1, GYS1, GYS2, H3-7, H6PD, HADH, HADHA, HADHB, HAO1, HAO2, HARS2, HAS1, HAS2,
HAS3, HDDC3, HIBCH, HIF1A, HIF1AN, HIPK1, HIPK2, HIPK3, HIPK4, HK1, HK2, HMBS, HMGCL, HMGCR, HMGCS2, HMOX1, HNF4A, HPRT1, HPS3, HRAS, HSCB, HSD17B8, HSDL2, HSF1, HSF2,
HSF4, HSFX1, HSFX2, HSP90AA1, HSPA4, HSPA5, HSPA8, HSPA9, HSPD1, HTRA1, HTRA2, HTRA3, HTRA4, IARS2, IDH1, IDH2, IDH3A, IDH3B, IGF1, IGF1R, IGF2BP3, IKBKE, IL10, IL4, IL6,
IL6ST, ILKAP, INS, INSR, INSRR, IPCEF1, IREB2, IRS1, IRS2, ISCA1, ISCU, ITGB3, IYD, JAG2, JAK2, KARS1, KAT2B, KCNA5, KCNH1, KCNH5, KCTD9, KDM4C, KDM6A, KDM6B, KDM8,
KEAP1, KIF11, KIF18A, KLF5, KLHL15, KRABD2, KRAS, KYAT1, KYAT3, L1CAM, L2HGDH, LACC1, LAMP3, LAMTOR5, LAPTM5, LARP1B, LARS2, LCK, LDHA, LDHB, LDHC, LDHD, LGSN, LIN28A, LIN28B,
LIPA, LOC102724560, LONP1, LONRF2, LONRF3, LOX, LPIN1, LRP5, LRRK1, LRRK2, LYPLAL1, MAP2K1, MAP2K2, MAP2K5, MAP2K7, MAP3K1, MAP3K14, MAP3K19, MAP3K2, MAP3K3, MAP3K4, MAPK1, MAPK11, MAPK12, MAPK13,
MAPK14, MAPK15, MAPK3, MAPK4, MAPK6, MAPK7, MAX, MBTPS2, MCCC1, MDH1, MDH1B, MDH2, MDM2, ME1, ME2, MECR, MELK, MET, MFN1, MFN2, MGLL, MLYCD, MMP2, MMUT, MOGAT1,
MOGAT2, MOGS, MPC1, MPC2, MPI, MRM1, MRPL1, MRPL13, MRPL21, MRPL3, MRPL4, MRPL44, MRPL49, MRPL58, MRPS12, MT-ATP6, MT-CO2, MT-ND1, MTERF3, MTHFD2, MTHFR, MTIF2, MTOR, MTRF1L, MUC13,
MXI1, MYC, MYCN, MYCT1, MYLK4, NADSYN1, NANOG, NARS2, NCAPG, NCOR1, NCOR2, NDRG1, NDUFA7, NDUFAB1, NDUFAF1, NDUFAF3, NDUFAF5, NDUFAF6, NDUFS1, NDUFS6, NDUFV1, NDUFV2, NEK1, NEK4, NIT1,
NIT2, NKRF, NNT, NOS3, NOTCH1, NOX1, NQO1, NRAS, NTS, NUP37, NUS1, NYNRIN, OAT, OGA, OGDH, OGT, OSM, OXA1L, OXSM, P4HA1, P4HA2, PA2G4, PAIP1, PAK1, PAK2,
PAK3, PAK4, PAK5, PANX1, PANX2, PANX3, PARD3, PARD6A, PARD6B, PARD6G, PASK, PBK, PC, PCID2, PCK1, PCK2, PCTP, PDCD4, PDF, PDHA1, PDHA2, PDHB, PDHX, PDK2, PDK3,
PDK4, PDP1, PDP2, PDPK1, PDPR, PDSS1, PDSS2, PEX13, PFKFB1, PFKFB2, PFKFB3, PFKFB4, PFKL, PFKM, PFKP, PGAM1, PGAM4, PGD, PGK1, PGM1, PGM2, PGM3, PGPEP1, PHGDH, PHLPP1,
PHLPP2, PHOSPHO2, PI3, PI4KA, PI4KB, PIK3C2A, PIK3C2B, PIK3C2G, PIK3C3, PIK3CA, PIK3CB, PIK3CD, PIK3CG, PIK3R1, PIK3R2, PIK3R3, PIN1, PIN4, PINK1, PKLR, PKM, PKN1, PKN2, PLEKHJ1, PLTP,
PMM1, PMM2, PNMA8B, PNPT1, POLG, POLG2, POLQ, PON3, POU5F1, PP2D1, PPA2, PPARG, PPARGC1A, PPARGC1B, PPAT, PPIF, PPM1A, PPM1B, PPM1D, PPM1E, PPM1F, PPM1G, PPM1K, PPM1L, PPM1N,
PPP1CA, PPP1CB, PPP3CC, PPP5C, PPP5D1P, PPP6C, PPP6R1, PPP6R2, PPP6R3, PPTC7, PRDX2, PRDX3, PRDX6, PRKAA1, PRKAG1, PRKAG2, PRKAG3, PRKAR2A, PRKCA, PRKCD, PRKCZ, PRKDC, PRKG1, PRMT1, PRMT3,
PRMT5, PRPS1, PRPS1L1, PRPS2, PRPSAP1, PRPSAP2, PRTFDC1, PSAT1, PSMD9, PTEN, PTK6, PTPN1, PTPN23, PTPRG, PUDP, PYCR1, PYCR2, PYGL, PYURF, QTGAL, RACK1, RAD51, RAD51B, RAD51C, RAD51D,
RAD52, RAF1, RALGDS, RALGPS1, RALGPS2, RANGRF, RAPGEF1, RASGEF1B, RASGRF1, RASGRF2, RASGRP1, RASGRP2, RASGRP3, RASGRP4, RBKS, RBMS1, RFC4, RFC5, RFT1, RGN, RHBDD1, RHBDD2, RHBDD3, RHEB, RHOBTB3,
RICTOR, RIDA, RIMS1, RIPK4, RNASEL, RPL29, RPS19BP1, RPS23, RPS26, RPS6, RPS6KA3, RPS6KA6, RPS6KB1, RPS6KB2, RPS6KL1, RPTOR, RRAGA, RRM2B, RTL1, SAMM50, SART3, SAT1, SCAND3, SCO1, SCO2,
SCRT1, SCRT2, SDHA, SDHB, SDHC, SDHD, SERPINE1, SESN1, SESN2, SETD2, SFXN1, SGK1, SGK2, SGK3, SH3PXD2A, SH3PXD2B, SHMT1, SHMT2, SHPK, SIAH2, SIRT1, SIRT2, SIRT3, SIRT4, SIRT5,
SIRT6, SIRT7, SKP2, SLC11A1, SLC11A2, SLC16A1, SLC16A3, SLC16A4, SLC16A7, SLC1A5, SLC1A7, SLC25A12, SLC2A1, SLC2A10, SLC2A12, SLC2A13, SLC2A14, SLC2A2, SLC2A3, SLC2A4, SLC2A6, SLC2A8, SLC38A5, SLC38A9, SLC3A2,
SLC49A4, SLC5A1, SLC7A1, SLC7A11, SLC7A5, SLC9A1, SLC9D1, SLF1, SMARCA2, SMC2, SMC4, SMC6, SMG1, SMUG1, SNAI1, SND1, SNX29, SOD1, SOD2, SOS1, SOS2, SPG7, SRC, SRCAP, SREBF1,
SREBF2, SRP54, SRPK1, SSBP1, STAT3, STK11, STK32A, STK32B, STK32C, SUCLA2, SUCLG1, SUCLG2, TAB1, TACO1, TAF4, TAF4B, TALDO1, TAPBP, TARS2, TAT, TBC1D4, TBL2, TCP1, TEN1-CDK3, TFAM,
TFB1M, TFRC, THEM4, THNSL1, THOC1, TIGAR, TKT, TKTL1, TKTL2, TMEM161B, TMEM222, TMEM45A, TNK2, TNS1, TOMM20, TOP2A, TOP2B, TP53, TP53RK, TPI1, TRAP1, TREH, TRIM47, TRIT1, TRMT61B,
TRPM5, TRRAP, TSC1, TSC2, TSFM, TTI1, TUFM, TXK, TXNRD1, TYMS, TYR, TYSND1, UBE2G2, UCP2, UCP3, UGDH, ULK1, UPB1, UQCC1, UQCC2, UQCRFS1, UROD, USH1C, USP4, VARS1,
VDAC1, VEGFA, VHL, VNN1, VNN2, VNN3P, WDTC1, WIPI1, WIPI2, WNT10B, XRCC3, XRCC6, YWHAH, YWHAQ, ZMPSTE24

Kinase: PDK1 (pyruvate dehydrogenase kinase 1)
